Organism: Xenopus laevis
Source: Gene Ontology annotations
Aspect: biological process
Evidence codes: IEA electronic annotation

Genes annotated directly (3):
- pnpla2.L (patatin like phospholipase domain containing 2 L homeolog): acts upstream of or within, IEA
- pnpla2.S (patatin like phospholipase domain containing 2 S homeolog): acts upstream of or within, IEA
- pnpla3.L (patatin like phospholipase domain containing 3 L homeolog): acts upstream of or within, IEA

GO term: positive regulation of triglyceride catabolic process
Any process that increases the frequency, rate, or extent of the chemical reactions and pathways resulting in the breakdown of triglyceride.
Identifier: GO:0010898
Synonyms: positive regulation of triacylglycerol catabolic process
Parent terms: is a regulation of triglyceride catabolic process; is a positive regulation of lipid catabolic process; is a positive regulation of triglyceride metabolic process
Regulates: positively regulates triglyceride catabolic process
